Organism: Danio rerio
Source: FishEnrichr library Anatomy GeneRIF
Set type: genes linked to the term through PubMed papers that mention both

Genes (12):
ddx39ab itga5 hsf4 dnmt1 ptk2ab gdf6a cdh1 tp53 cdh2 uhrf1 cryaa fn1a

Gene set: lens fiber cell
